uridine catabolic process
Schizosaccharomyces pombe, Gene Ontology annotations

The chemical reactions and pathways resulting in the breakdown of uridine, uracil riboside, a ribonucleoside very widely distributed but occurring almost entirely as phosphoric esters in ribonucleotides and ribonucleic acids.

Identifier: GO:0006218
Synonyms: uridine breakdown; uridine catabolism; uridine degradation
Parent terms: is a uridine metabolic process; is a pyrimidine ribonucleoside catabolic process
Aspect: biological process
Evidence codes: IBA biological aspect of ancestor

Genes annotated directly (3):
- urh1 (uridine ribohydrolase): involved in, IBA
- urh2 (uridine ribohydrolase): involved in, IBA
- SPOM_SPBC800.11 (inosine-uridine-preferring nucleoside hydrolase): involved in, IBA
